Organism: Danio rerio
Source: FishEnrichr library GO Molecular Function 2018
Set type: genes annotated to a Gene Ontology molecular function

Genes (73):
si:ch73-40a2, ret, ror2, LOC100329589, egfra, ek1, tie1, epha4b, fgfrl1b, fgfr2, ddr1, ror1, kitb, epha2a, epha4l, ephb6, epha7, alk, tek, mst1ra, tyro3, flt4, kdrl, ntrk2b, ephb3a,
mertka, ryk, ntrk1, ddr2b, erbb3a, flt3, fgfr1b, ephb2a, epha3, fgfr1a, epha2b, ntrk2a, erbb2, ephb4a, ephb2b, epha8, met, ros1, csf1rb, epha6, fgfr4, ltk, fgfrl1a, erbb4a, igf1ra,
igf1rb, ddr2l, insra, kdr, musk, lmtk2, mst1rb, erbb4b, flt1, epha4a, nrp1a, ephb3, ntrk3b, csf1ra, erbb3b, kita, ddr2a, fgfr3, pdgfra, ntrk3a, ephb1, insrb, ephb4b

Gene list: transmembrane receptor protein tyrosine kinase activity (GO:0004714)
